# regulation of muscle organ development

Organism: Homo sapiens
Source: Harmonizome dataset GO Biological Process Annotations 2023
Set type: biological process
Association: gene-biological process associations from curated gene annotations
Measurement: association by literature curation

Any process that modulates the frequency, rate or extent of muscle development. (Gene Ontology, GO_0048634)

Genes (7):
- NEUROG1 (neurogenin 1)
- MTPN (myotrophin)
- CENPF (centromere protein F)
- DCANP1 (dendritic cell associated nuclear protein 1)
- TGFB1 (transforming growth factor beta 1)
- SFMBT1 (Scm like with four mbt domains 1)
- TIFAB (TIFA inhibitor)

Link: http://amigo.geneontology.org/amigo/term/GO_0048634
